# larval head

Organism: Drosophila melanogaster
Source: FlyBase phenotype annotations (phenotypic class, or the anatomical structure affected)
Further genes annotated only to more specific terms: 529

Any head of the larva.

Genes whose perturbation gives this phenotype (24):
- mmy (mummy): mmy<IK63> PMID:16368930; mmy<IL07> PMID:16368930; mmy<KG08617> PMID:16368930
- bcd (bicoid): bcd<NRE2> PMID:12015297; bcd<unspecified> PMID:16280349; bcd<NRE1> PMID:12015297; 1 more
- Kr-h1 (Kruppel homolog 1): Kr-h1<1> PMID:10772791
- upd1 (unpaired 1): upd1<C43> PMID:28305337; upd1<C43> PMID:3084105; upd1<M5> PMID:3084105; 1 more
- pdm2 (POU domain protein 2): pdm2<hs.PC> PMID:8518192
- Ubx (Ultrabithorax): Ubx<hs.PG> (heat sensitive) PMID:1687461
- hry (hairy): hry<41> PMID:17246301
- RyR (Ryanodine receptor): RyR<16> PMID:10811919
- amon (amontillado): amon<Q178st> PMID:19559693; amon<C241Y> PMID:19559693
- Src42A (Src oncogene at 42A): Src42A<k10108> PMID:20808771
- hb (hunchback): hb<12> PMID:11518507
- dpp (decapentaplegic): dpp<H47> (dorsal, embryonic stage) PMID:9502724; dpp<H48> (embryonic stage) PMID:9502733; dpp<H61> (embryonic stage) PMID:9502733
- Abd-B (Abdominal B): Abd-B<r.hs> PMID:8105875; Abd-B<m.hs> PMID:8105875
- l(2)gd1 (lethal (2) giant discs 1): l(2)gd1<d3> PMID:2016052; l(2)gd1<1> PMID:2016052
- Med (Medea): Med<13> (dorso-lateral, embryonic stage) PMID:9502722; Med<25> (embryonic stage) PMID:9502733; Med<1> (embryonic stage) PMID:9502733
- mam (mastermind): mam<5> PMID:3130290
- gt (giant): gt<YA82> PMID:9729485
- nub (nubbin): nub<hs.PC> PMID:8518192
- pb (proboscipedia): pb<hs.PP> PMID:10322642; pb<hs.PP> (embryonic stage) PMID:9362475
- Scr (Sex combs reduced): Scr<2> PMID:19293143; Scr<11> PMID:19293143; Scr<hs.PG> PMID:10856239
- pum (pumilio): pum<680> PMID:12015297
- dco (discs overgrown): dco<18> PMID:2016052
- knk (knickkopf): knk<1> PMID:16339194; knk<2> PMID:16339194
- Pc (Polycomb): Pc<15> PMID:7555711; Pc<26865.4> PMID:7555711; Pc<23937.4A> PMID:7555711

Identifier: FBbt:00001730
Parent terms: is a head; is a larval tagma
Child terms with annotated genes: larval head segment (83); embryonic/larval mouth (6); cephalopharyngeal skeleton (159); larval brain (362); larval antenno-maxillary sensory complex (13); embryonic/larval head sense organ (49); embryonic/larval head nerve (27); pharyngeal muscle (8)
